Organism: Drosophila melanogaster
Source: Alliance of Genome Resources disease annotations
Evidence codes: IEA electronic annotation

Associated genes (1):
- dally (division abnormally delayed): implicated via orthology, IEA based on GPC3 (Hsa), Gpc3 (Mmu)

Disease: Simpson-Golabi-Behmel syndrome type 1
A syndrome characterized by pre- and postnatal overgrowth and craniofacial, skeletal, cardiac and renal abnormalities and has material basis in mutation in the gene encoding glypican-3 (GPC3) on chromosome Xq26.
Identifier: DOID:0060248
Synonyms: bulldog syndrome; DGSX; DGSX Golabi-Rosen syndrome; dysplasia gigantism syndrome, X-linked; Golabi-Rosen syndrome; mental retardation-overgrowth syndrome
Parent terms: is a X-linked recessive disease; is a intellectual disability; is a congenital heart disease; is a syndrome; is a Cardiac Arrhythmias; is a Gigantism
